GO term: histone H3K36 dimethyltransferase activity
Species: Macaca mulatta
Database: Gene Ontology annotations
Description: Catalysis of the reaction: L-lysyl36-[histone H3] + 2 S-adenosyl-L-methionine = 2 H+ + N6,N6-dimethyl-L-lysyl36-[histone H3] + 2 S-adenosyl-L-homocysteine. This reaction is the successive addition of two methyl groups to the lysine residue at position 36 of histone H3, producing histone H3K36me2.
Identifier: GO:0140954
Synonyms: histone H3K36 dimethylase activity; histone H3K36 mono/dimethylase activity; histone lysine N-dimethyltransferase activity (H3-K36 specific)
Parent terms: is a histone H3K36 methyltransferase activity
Aspect: molecular function
Evidence codes: IBA biological aspect of ancestor; IEA electronic annotation

Genes annotated directly (4):
- NSD1 (nuclear receptor binding SET domain protein 1): enables, IEA
- NSD2 (nuclear receptor binding SET domain protein 2): enables, IEA
- SETMAR (SET domain and mariner transposase fusion gene): enables, IEA
- SMYD3 (SET and MYND domain containing 3): enables, IBA; IEA
